GO term: sulfur amino acid metabolic process
Species: Homo sapiens
Database: Gene Ontology annotations
Description: The chemical reactions and pathways involving amino acids containing sulfur.
Identifier: GO:0000096
Synonyms: sulfur amino acid metabolism; sulphur amino acid metabolic process; sulphur amino acid metabolism
Parent terms: is a sulfur compound metabolic process; is a carboxylic acid metabolic process
Child terms with annotated genes: sulfur amino acid biosynthetic process (11); sulfur amino acid catabolic process (11); L-methionine metabolic process (17); homocysteine metabolic process (22)
Aspect: biological process
Evidence codes: IEA electronic annotation; TAS traceable author statement

Genes annotated directly (2):
- MTR (5-methyltetrahydrofolate-homocysteine methyltransferase): involved in, TAS
- MTHFD1 (methylenetetrahydrofolate dehydrogenase, cyclohydrolase and formyltetrahydrofolate synthetase 1): involved in, IEA

Further genes annotated to more specific terms (32):
- ADI1 (acireductone dioxygenase 1)
- AGXT (alanine--glyoxylate aminotransferase)
- AHCY (adenosylhomocysteinase)
- AHCYL1 (adenosylhomocysteinase like 1)
- AHCYL2 (adenosylhomocysteinase like 2)
- APIP (APAF1 interacting protein)
- BHMT (betaine--homocysteine S-methyltransferase)
- BHMT2 (betaine--homocysteine S-methyltransferase 2)
- BLMH (bleomycin hydrolase)
- BPHL (biphenyl hydrolase like)
- CBS (cystathionine beta-synthase)
- CDO1 (cysteine dioxygenase type 1)
- CPS1 (carbamoyl-phosphate synthase 1)
- CSAD (cysteine sulfinic acid decarboxylase)
- CTH (cystathionine gamma-lyase)
- DPEP1 (dipeptidase 1)
- ENOPH1 (enolase-phosphatase 1)
- FMO1 (flavin containing dimethylaniline monoxygenase 1)
- GGT1 (gamma-glutamyltransferase 1)
- GNMT (glycine N-methyltransferase)
- MARS1 (methionyl-tRNA synthetase 1)
- MAT1A (methionine adenosyltransferase 1A)
- MMUT (methylmalonyl-CoA mutase)
- MPST (mercaptopyruvate sulfurtransferase)
- MRI1 (methylthioribose-1-phosphate isomerase 1)
- MTAP (methylthioadenosine phosphorylase)
- MTHFR (methylenetetrahydrofolate reductase)
- MTRR (5-methyltetrahydrofolate-homocysteine methyltransferase reductase)
- NIT2 (nitrilase family member 2)
- NOX4 (NADPH oxidase 4)
- TST (thiosulfate sulfurtransferase)
- TXN2 (thioredoxin 2)
